Organism: Homo sapiens
Source: Enrichr library GTEx Tissues V8 2023
Set type: genes expressed above or below average in a tissue or tissue sample
Resource: https://gtexportal.org/home/

Up-regulated or higher (100):
CRYM, NCDN, ANKRD63, SP9, PCP4L1, DRD1, PENK, NECAB2, ANKRD34B, RGS20, SLC32A1, KHDRBS2, TMEM158, GABRA4, AKAP5, HTR6, CT45A2, POU3F4, ST8SIA3, DLX6, ABI2, SOWAHA, PHACTR1, CSMD3, SHISA9,
LAMP5, LRRC7, CAMKV, PEG10, PPP4R4, MZT1, KNCN, IMPG1, MINDY4B, PDYN, ANKS1B, GPR52, CACNA1E, RAB40B, OTOF, PLPPR4, ARPP21, MAGEL2, DGKB, CENPVL3, SH2D5, C4orf50, SLC35D3, OPRK1, LHFPL1,
HPCAL4, PLPPR5, SYNPR, SOX1, GABRB1, LZTS1, KCNA4, GRIN2B, DRD3, MMD, DACH2, DGKK, HTR2C, GAD2, LRRTM3, CALB1, ACTR3B, PCDHGC5, GPR149, GPR101, CT45A7, FAT3, C6orf141, GRM3, GPC5,
PLPPR1, PTPN5, GNAL, SORCS3, NNAT, GABRA5, KCNIP1, HTR1D, CACNG4, GPR6, GNG7, EFNB3, HS6ST2, PDE7B, KCNQ3, WNT1, GPR27, RFK, ELMOD1, ARHGEF9, NAT16, KCTD4, RGS8, LINGO3, VSTM2A

Gene list: Brain - Nucleus Accumbens (Basal Ganglia) Female 20-29
